Relations of Homo sapiens YJU2B in MSigDB transcription factor motif sets, through Pathway Commons

YJU2B has its expression controlled by ATF2; ATF4; CREB1; E4F1; ELK1; PAX3.